Organism: Homo sapiens
Source: Harmonizome dataset DGIdb Drug Targets 2026
Set type: drug
Association: protein-drug associations by data aggregation and curation
Measurement: association by data aggregation

Genes (7):
- ADRA2A (adrenoceptor alpha 2A)
- HTR1E (5-hydroxytryptamine receptor 1E)
- ADRA2B (adrenoceptor alpha 2B)
- HTR1D (5-hydroxytryptamine receptor 1D)
- HTR1B (5-hydroxytryptamine receptor 1B)
- HTR2B (5-hydroxytryptamine receptor 2B)
- ADRA2C (adrenoceptor alpha 2C)

Set: RAUWOLSCINE
A methyl 17-hydroxy-20xi-yohimban-16-carboxylate that has formula C21H26N2O3. (Chemical Entities of Biological Interest Ontology, CHEBI_48562)
Link: https://dgidb.org/results?searchType=drug&searchTerms=RAUWOLSCINE
